# GOBP_BICARBONATE_TRANSPORT

Organism: Mus musculus
Source: MSigDB 2026.2.Mm, GO biological process

bicarbonate transport

Members (29):
- Slc4a8 (solute carrier family 4 (anion exchanger), member 8)
- Slc39a4 (solute carrier family 39 (zinc transporter), member 4)
- Best1 (bestrophin 1)
- Slc4a4 (solute carrier family 4 (anion exchanger), member 4)
- Slc26a1 (solute carrier family 26 (sulfate transporter), member 1)
- Slc4a9 (solute carrier family 4, sodium bicarbonate cotransporter, member 9)
- Slc39a14 (solute carrier family 39 (zinc transporter), member 14)
- Slc39a6 (solute carrier family 39 (metal ion transporter), member 6)
- Slc4a11 (solute carrier family 4, sodium bicarbonate transporter-like, member 11)
- Slc4a2 (solute carrier family 4 (anion exchanger), member 2)
- Slc4a3 (solute carrier family 4 (anion exchanger), member 3)
- Slc39a10 (solute carrier family 39 (zinc transporter), member 10)
- Slc26a7 (solute carrier family 26, member 7)
- Best2 (bestrophin 2)
- Slc26a3 (solute carrier family 26, member 3)
- Car4
- Slc4a10 (solute carrier family 4, sodium bicarbonate cotransporter-like, member 10)
- Slc39a8 (solute carrier family 39 (metal ion transporter), member 8)
- Slc4a1 (solute carrier family 4 (anion exchanger), member 1)
- Slc26a10 (solute carrier family 26, member 10)
- Slc39a5 (solute carrier family 39 (metal ion transporter), member 5)
- Ptger3 (prostaglandin E receptor 3 (subtype EP3))
- Slc39a12 (solute carrier family 39 (zinc transporter), member 12)
- Cftr (CF transmembrane conductance regulator)
- Slc26a5 (solute carrier family 26, member 5)
- Slc4a5 (solute carrier family 4, sodium bicarbonate cotransporter, member 5)
- Slc4a7 (solute carrier family 4, sodium bicarbonate cotransporter, member 7)
- Slc26a6 (solute carrier family 26, member 6)
- Slc26a9 (solute carrier family 26, member 9)

Exact source: GO:0015701
